MP_THICK_LUNG_ASSOCIATED_MESENCHYME
Mus musculus, MSigDB 2026.2.Mm, Mammalian Phenotype Ontology

increased thickness of the mesenchymal cell layer due to delay or failure of the mesenchymal compartment to thin down during the late stages of embryonic lung development

Exact source: MP:0011143

Members (20):
- Abca3 (ATP-binding cassette, sub-family A member 3)
- Adam17 (a disintegrin and metallopeptidase domain 17)
- Atp23 (ATP23 metallopeptidase and ATP synthase assembly factor homolog)
- Bclaf1 (BCL2-associated transcription factor 1)
- Bmper (BMP-binding endothelial regulator)
- Celsr1 (cadherin, EGF LAG seven-pass G-type receptor 1)
- Cilk1 (ciliogenesis associated kinase 1)
- Cyld (CYLD lysine 63 deubiquitinase)
- Dph1 (diphthamide biosynthesis 1)
- Fen1 (flap structure specific endonuclease 1)
- Fgf18 (fibroblast growth factor 18)
- Gli2 (GLI-Kruppel family member GLI2)
- Hat1 (histone aminotransferase 1)
- Hopx (HOP homeobox)
- Lamc1 (laminin, gamma 1)
- Nfib (nuclear factor I/B)
- Pthlh (parathyroid hormone-like peptide)
- Ptk7 (PTK7 protein tyrosine kinase 7)
- Tgfb3 (transforming growth factor, beta 3)
- Vangl2 (VANGL planar cell polarity 2)
